Disease: Congenital macrothrombocytopenia with focal myelofibrosis
Species: Homo sapiens
Database: Orphanet rare diseases and associated genes
Identifier: ORPHA:728467
Parent terms: is a Syndromic constitutional thrombocytopenia

Associated genes (1):
- MPIG6B (megakaryocyte and platelet inhibitory receptor G6b): disease-causing germline mutation(s), PMID:29898956 PMID:38694137
